microRNA set: GO0006310 dna recombination
Species: Homo sapiens
Database: miEAA, miRWalk GO mature

microRNAs (90):
hsa-let-7a-5p, hsa-let-7b-5p, hsa-let-7e, hsa-let-7e-5p, hsa-let-7g-5p, hsa-miR-1-3p, hsa-miR-100-5p, hsa-miR-101-3p, hsa-miR-103a-3p, hsa-miR-107, hsa-miR-10a-5p, hsa-miR-122-5p, hsa-miR-1229-3p, hsa-miR-124-3p, hsa-miR-125b-5p, hsa-miR-128-3p, hsa-miR-1301-3p, hsa-miR-141-3p, hsa-miR-146a-5p, hsa-miR-148a-3p, hsa-miR-148b-3p, hsa-miR-149-5p, hsa-miR-155-5p, hsa-miR-15a-5p, hsa-miR-16-5p,
hsa-miR-17-5p, hsa-miR-181b-5p, hsa-miR-181d-5p, hsa-miR-185-5p, hsa-miR-186-5p, hsa-miR-18a-3p, hsa-miR-18a-5p, hsa-miR-191-5p, hsa-miR-192-5p, hsa-miR-193b-3p, hsa-miR-197-3p, hsa-miR-200b-3p, hsa-miR-21-5p, hsa-miR-210-3p, hsa-miR-215-5p, hsa-miR-22-3p, hsa-miR-221-3p, hsa-miR-224-5p, hsa-miR-23b-3p, hsa-miR-24-3p, hsa-miR-25-3p, hsa-miR-26b-5p, hsa-miR-27a-3p, hsa-miR-27b-3p, hsa-miR-296-3p,
hsa-miR-29b-3p, hsa-miR-30a-5p, hsa-miR-30b-5p, hsa-miR-30c-2-3p, hsa-miR-30c-5p, hsa-miR-30e-5p, hsa-miR-31-5p, hsa-miR-32-5p, hsa-miR-320a-3p, hsa-miR-324-3p, hsa-miR-328-3p, hsa-miR-331-3p, hsa-miR-335-5p, hsa-miR-339-5p, hsa-miR-33a-5p, hsa-miR-342-3p, hsa-miR-342-5p, hsa-miR-34a-5p, hsa-miR-361-5p, hsa-miR-373-3p, hsa-miR-375-3p, hsa-miR-423-3p, hsa-miR-484, hsa-miR-505-5p, hsa-miR-615-3p,
hsa-miR-652-3p, hsa-miR-7-5p, hsa-miR-744-5p, hsa-miR-760, hsa-miR-877-3p, hsa-miR-877-5p, hsa-miR-92a-1-5p, hsa-miR-92a-3p, hsa-miR-92b-3p, hsa-miR-93-3p, hsa-miR-93-5p, hsa-miR-935, hsa-miR-940, hsa-miR-98-5p, hsa-miR-99a-5p
